# ABalaaaar

Organism: Caenorhabditis elegans
Source: WormBase anatomy annotations

embryonic cell

Genes expressed here (5):
- egl-18 (Putative transcription factor egl-18): WBPaper00004833
- elt-6 (Transcription factor elt-6): WBPaper00040986; WBPaper00004833
- hcp-3 (Histone H3-like centromeric protein hcp-3): uncertain, WBPaper00005281
- hlh-2 (Helix-loop-helix protein hlh-2): WBPaper00002826
- nhr-2 (Nuclear hormone receptor family member nhr-2): uncertain, WBPaper00002779

Genes expressed here: WBPaper00040986 (18):
- lin-26 (Transcription factor lin-26)
- cdc-5L (Cell division cycle 5-like protein)
- saeg-2 (Suppressor of activated egl-4 protein 2)
- F21D5.9 (C2H2-type domain-containing protein)
- C25D7.10 (TPT domain-containing protein)
- gadr-1 (pseudo)
- fkh-4 (Forkhead box protein fkh-4)
- R144.3 (C2H2-type domain-containing protein)
- madf-10 (MADF domain-containing protein)
- ceh-41 (Homeobox domain-containing protein)
- pbrm-1 (Bromo domain-containing protein;HMG box domain-containing protein)
- sup-37 (C2H2-type domain-containing protein)
- dpl-1 (Transcription factor dpl-1)
- dsl-1 (Delta-like protein dsl-1)
- egl-27 (Egg-laying defective protein 27;GATA-type domain-containing protein)
- ceh-21 (Homeobox protein ceh-21)
- ref-2 (Zinc finger transcription factor ref-2)
- dhhc-10 (Palmitoyltransferase)

Identifier: WBbt:0006155
Parent terms: is a embryonic cell
